Organism: Sus scrofa
Source: miEAA, miRBase Chromosomes mature

microRNAs (2):
ssc-miR-28-5p, ssc-miR-28-3p

microRNA set: Chromosome UScaf832
